PMC3108205__F4
Homo sapiens, Harmonizome dataset PFOCR Pathway Figure Associations 2023

Delay in apoptosis at 9 hr (Pathway Figure Optical Character Recognition, )

Study: PMC3108205
Link: https://pfocr.wikipathways.org/figures/PMC3108205__F4.html
Set type: pathway

Genes (12):
- FAS (Fas cell surface death receptor)
- ENDOG (endonuclease G)
- CAD (carbamoyl-phosphate synthetase 2, aspartate transcarbamylase, and dihydroorotase)
- DIABLO (diablo IAP-binding mitochondrial protein)
- HTRA2 (HtrA serine peptidase 2)
- BAD (BCL2 associated agonist of cell death)
- APP (amyloid beta precursor protein)
- MCL1 (MCL1 apoptosis regulator, BCL2 family member)
- CAST (calpastatin)
- BID (BH3 interacting domain death agonist)
- BAX (BCL2 associated X, apoptosis regulator)
- TNF (tumor necrosis factor)
